# epidermolytic hyperkeratosis

Organism: Mus musculus
Source: Rat Genome Database disease ontology annotations
Evidence codes: IAGP association of genotype and phenotype; ISO sequence orthology

An ichthyosis that is characterized by generalized erythema, skin blisters and skin fragility, manifested at birth.

Genes annotated directly (9):
- Col7a1 (collagen, type VII, alpha 1): ISO from ClinVar PMID:28492532
- Ercc2 (excision repair cross-complementing rodent repair deficiency, complementation group 2): ISO from CTD PMID:17050553
- Gjb3 (gap junction protein, beta 3): ISO from CTD PMID:16297190
- Gjb4 (gap junction protein, beta 4): ISO from CTD PMID:16297190
- Jup (junction plakoglobin): IAGP from MouseDO
- Krt1 (keratin 1): IAGP from MouseDO; ISO from CTD; ISO from ClinVar PMID:16361731 | susceptibility, ISO PMID:11286616
- Krt10 (keratin 10): IAGP from MouseDO | susceptibility, ISO PMID:7512983
- Krt5 (keratin 5): ISO from ClinVar PMID:16882168
- Lamb3 (laminin, beta 3): ISO from ClinVar PMID:10577906

Identifier: DOID:4603
Synonyms: BCIE; BIE; bullous congenital ichthyosiform erythroderma; bullous erythroderma ichthyosiforme; bullous erythroderma ichthyosiformis congenita of Brocq; bullous ichthyosiform erythroderma
Parent terms: is a ichthyosis; is a Genetic Skin Diseases
Child terms with annotated genes: epidermolytic hyperkeratosis 1 (1); epidermolytic hyperkeratosis 2 (1); Annular Epidermolytic Ichthyosis (2)
